Gene list: r7 basal plate
Species: Mus musculus (genes given as human orthologs)
Database: Harmonizome dataset Allen Brain Atlas Adult Mouse Brain Tissue Gene Expression Profiles
Set type: tissue
Association: gene-tissue associations by differential expression of gene across tissues
Measurement: gene expression by in situ hybridization

High expression (488):
NUP62, ADAMTS10, MUC20, POT1, OR13A1, DNAJC5B, SNRPN, UBQLN3, TMEM54, PCNX3, OR10J5, EHMT1, IRAK1BP1, OR2T6, TMPRSS7, APLP1, TUBA3E, TUT4, PPP1R14B, XPNPEP2, TMEM41B, OR2C1, TRAF3, PCDHGA2, POP7,
ZNF341, FDPS, KISS1, TMC1, KCNJ8, TMEM170A, ACAD8, ZDHHC21, GTF3A, GGCT, HMMR, SLC50A1, C8orf74, RNF7, RNF151, TAAR6, GPHA2, ATP5PB, DMRTA1, PAQR8, ALG2, PRODH2, ATP5MJ, SEMA4F, BTD,
OFD1, IRGM, AWAT1, KLF7, HOXD10, DPH7, PSMA8, VWA5B1, GORASP2, PASK, GIGYF2, HILPDA, GRAMD2B, CHP1, CAMSAP3, DDB2, DNASE1, MBTPS2, CABYR, MPP4, NACA, COA3, THTPA, UCP3, FRS3,
WDR45, STX19, ZCWPW1, BCL2L1, RPS27A, PRRG4, TRAPPC4, DYNC1LI2, LYG2, DSC2, MRPL30, UBE3C, EMD, KIF1A, EXOG, RPS28, SLC10A5, WDR72, SAMD15, BAP1, MRFAP1, FIG4, PLEKHM1, CATSPERD, PAPSS2,
SGSM3, RRAGC, SNCG, PRSS35, CLTC, METTL21C, PDCL3, ISCU, RPL28, ESD, ABHD10, CCDC34, EGF, TNNI3K, LYSMD3, LRMDA, MSTO1, MLLT11, ADCYAP1R1, VSTM4, ATP5MF, ARHGAP42, SPON2, MOK, ELAPOR2,
SLC6A18, ZC2HC1C, CUL5, TMEM169, ZNF32, OASL, OR51D1, IFNGR1, MOCS2, GUCY1A2, TIMM10, PHB2, AVL9, SEPTIN4, LAMP1, SGPP1, IPO4, COPS5, MSMO1, IL12RB1, SPRYD3, GPR183, FGGY, POU4F1, HLX,
PRPF18, GPHB5, RNF115, TPI1, PDSS2, AP1G1, GBX2, FBXO17, GPR45, NCOA4, WDR1, PNPO, RBM4B, PPP1R27, DPYSL4, PDCD6, MYL12B, ACAT2, IGF1, ALG1, CLYBL, MAP4K5, ATRAID, RNF6, ACSL1,
CASP8AP2, FADS3, METTL26, EMP2, OTOP1, SULT4A1, PLAAT5, GPR139, DAP3, RAP2C, GPR82, ANAPC2, SRP68, TIMM22, FOLR2, PARPBP, MAP3K20, LPIN1, BIN3, WDR18, FBXO44, COA4, ANO2, SLC25A11, ARHGDIG,
SHOX2, SNURF, ANGPTL1, OLIG3, DCAF8, PKDREJ, MCM6, UPK1B, MIX23, FBXW8, EGFL6, C12orf43, TMEM17, PLBD2, SERINC3, CDKN2B, PLEKHS1, DAD1, MSGN1, DOK1, SUCLG1, ENGASE, FAM170B, KLHL15, CLCN6,
PIP4P2, PLCL1, LDLR, PALB2, ZNF618, OR1D2, CBX8, CARMIL2, NUPR2, SNX22, SFRP2, USP49, DTD1, CPSF2, AIF1, PHB1, SPN, IHO1, WWP1, THUMPD2, SUDS3, CLIC5, PGAM1, HSPA9, EIF3D,
CHURC1, ALDOC, ZNRD2, DDX1, LOC100505478, EPHB4, MRPL4, NHLRC2, FRRS1, H1-8, PSMB2, WNT2B, C10orf62, ZSCAN29, PARVB, VARS1, PRKAR1A, RNF222, SLC71A1, SCTR, SC5D, NAA60, ITPRIP, LRP2BP, PRR9,
HAX1, ALX1, LSM14B, UMODL1, C1QL4, SNX19, TIGD4, IFNG, FAM209B, ZNF208, RAB29, TBX15, RAB13, AQP5, GABRA6, HSPD1, CD164, TPCN2, DDX11, CCNDBP1, ATP6V1A, IRF7, NOX1, PYCR2, ARHGAP28,
LCN9, ABAT, TAF11, SERPINA11, TAS2R7, TEFM, PPP2R3C, SEZ6L2, MALL, SLC20A1, CIAO2A, SLC25A31, DCAF4, AICDA, FSHB, DENND5A, JKAMP, CRH, GPRIN2, SLC35B4, UBE2N, LEPROT, KRTAP15-1, PDGFRL, OMG,
ABTB2, ZFP3, PIP4P1, HEATR5A, PARN, RUNX1, UGCG, ACADS, BRD8, EEF1E1, MAPRE1, RBBP5, SMIM12, PI4K2A, RIC3, NRBP1, CKAP2L, TSSC4, MINDY1, GSR, TJP3, GNG3, FAM135A, KCNMB2, EMILIN3,
CMTM4, PAM16, HAUS2, VSNL1, PLK3, MYH7, TMCO1, ATXN7L3, TPH2, CXCL3, TIGAR, IRAK3, XCL1, NEFL, ERVFRD-1, ENDOD1, EPS15L1, VAC14, ACACA, PARP16, CSTB, SNX27, FRMD4B, SLCO3A1, PRAF2,
TSHZ2, TPT1, DAPL1, EMC9, SAXO1, SFN, NSDHL, SPOPL, USP5, SEMA3B, TNNT2, RBM38, GCNT3, TAS2R38, RASSF2, LY86, BDKRB2, UTP3, ELP3, DNAJB7, TCFL5, MT-ND3, POU4F3, ATP6V1E1, NR0B2,
RTRAF, MYDGF, ELF4, GPATCH2L, CCDC127, NFAM1, COPS6, GYG1, DYTN, CSNK1G2, MRPL13, RFX6, ABCC2, DENND3, UFC1, LRRC8A, NCKIPSD, KAT5, KXD1, IL10RA, CCDC61, AGPAT3, SELENOT, GAB1, ARMCX5,
NKIRAS1, CPTP, DRG2, RANBP1, REX1BD, SUOX, ANKRD55, PNPLA7, CLASP1, LGR5, FHIT, PIGF, RFC3, PTDSS1, SQLE, H3C8, SGO2, ST8SIA4, ZNF567, MTOR, PLEKHB2, GABARAP, ZNF438, CCR4, BIVM,
PHOX2A, APBB3, CIB2, PUS3, S100A10, TRAF5, FDFT1, PSMB7, TOPBP1, BAZ2B, IMPG1, PSMA7, MAB21L2, SLC38A1, SDHB, SUMO1, PSMC6, PTPN18, COPB2, GALNT1, NUCB1, CNDP1, KLHL26, FAM170A, LMX1B,
NDST2, SLC2A4, ATP8A2, GTF3C5, LY6G6D, BCKDK, ASB14, MAPK12, ZFHX4, EPS15, MGST2, ARID1A, MANEA

Low expression (570):
DUSP29, S100A8, NME6, SLC10A2, BICDL2, SMYD5, POLR2D, NGF, EIF4EBP1, PRDM1, SYT6, RFX4, CCNB3, ERRFI1, FGFBP1, PLEC, DTX4, NTN1, IL31RA, QRFPR, INTS14, RTBDN, TRIL, RNFT1, PTGES3L,
LSM11, SOX14, SIGLEC1, ETV2, CCIN, AGBL3, ESPNL, U2AF2, BCL9, FAM20A, EFNA2, SPINK1, CD37, FIGLA, SSTR4, ABHD13, ASRGL1, ARHGAP45, ISL2, POLE, PDIA2, IL10, CD38, LRRD1, FBXO4,
GATC, AGXT, ZC3H12A, ZBTB34, SNAI3, EOMES, RLN3, IL25, OPN1LW, METTL25B, DEPDC1, ST8SIA2, NUP35, PLAT, SLC46A2, FZD3, TCF4, LTBP4, IQCF5, CHRNA10, KCNJ9, TES, C1QC, DDO, RNASE13,
UNC13B, CHRND, SCN5A, STEEP1, AGBL5, PDLIM5, RFC2, BST1, MAK16, SNX18, POFUT3, SLC23A1, CLEC4M, ARSI, PTPN21, GLI3, PRKG1, SVBP, KCNIP3, EMSY, PCED1B, WDR41, REG4, PCDHB4, DOCK2,
NINJ2, KCNK18, SESN2, SLC7A11, ARG2, SERTM1, SLC12A9, PTK2, ICOS, DPEP2, SEBOX, PCED1A, DNMT3L, WIPI1, CRX, GJC1, HP, TEX13A, PER2, RUNX2, PAX1, OR13C8, SERPINF2, WDR45B, PLCXD3,
NR0B1, C1QA, ALK, MYOG, CNNM4, HMG20A, ARL13B, POGK, OXNAD1, UGT2A1, SLC60A1, TRIM40, ARHGAP29, CDC25C, CHRNA9, SIKE1, LCN2, AKAP14, CDX1, LINGO3, WWTR1, BTLA, MYCBP, PGLS, H2AZ2,
LRRC66, MAP3K1, ALX4, ITGAM, MRC1, CHP2, UQCC6, PALLD, ZFAND3, PITPNM2, HNRNPDL, IL18R1, KCNJ4, SLC2A9, LAPTM5, PRKCQ, SVEP1, TACC3, CLEC7A, PIGS, MTG2, LTBP1, BANP, NRM, PDK1,
OCEL1, LOC646862, RAB33A, CD2, PGPEP1, KCNK16, MPRIP, MTCL1, CARF, NMD3, PSMC3IP, TEX38, TAF6L, ANKRD53, OR1N2, CCN1, PDXP, CD68, GNB4, HVCN1, LITAF, REV1, NAA35, C1orf185, SLC39A11,
IQGAP3, FBXO48, IFITM5, NYX, MMRN1, FOXP3, HSH2D, OR1B1, KRT39, TPM3, CD200R1L, NUP107, NR4A3, TMEM86A, SIX6, GPR162, LONRF3, LY6D, HTRA3, EEPD1, MPP3, TDRD6, FAM47A, RSL24D1, TNFRSF1A,
LYSMD4, PHC1, RSF1, MANSC4, CTU1, CNKSR3, FAM133B, SMARCAD1, SIX2, FHIP1B, FGF3, ETFBKMT, ENG, HNRNPLL, STX3, CCAR2, GDF6, LRIT1, RGS13, DDX41, EYA1, CLIC3, MBOAT2, LYG1, ARHGEF26,
CTPS2, TTYH1, ARMCX3, WNK4, MFAP5, ACOT1, PLA2G2F, PROS1, PAWR, CYBA, TRIM60, FAM32A, HSF5, PNPLA1, ZNF335, FRMD8, EMILIN1, SHISA7, AMOTL2, CIC, COL18A1, NEU3, PPP1R17, TRAPPC6A, MPV17L2,
RFC5, ODAPH, MRPL38, HAS2, PCDHGB5, RHBG, PABIR1, ADAMTS7, ADRB1, IL12A, KALRN, ACOT2, ARAF, SLC16A11, FAM13C, ZMAT1, USH2A, TECRL, INTS13, NFKBIZ, SASH1, CIMIP5, ZDHHC14, KCTD11, TVP23B,
FBLN2, SYT14, DKK1, MYT1L, MYO1B, OR52H1, CCDC57, CBFA2T3, CDK5R2, MRPL53, MOSPD2, TPH1, NEUROD6, TP53I11, MEF2D, TRPM8, BPTF, CDC42BPA, ETV4, BAZ1B, ITGB3, MEGF10, CHN2, BEND7, PRSS16,
POLA2, USP30, NGEF, SMOX, AGER, SSTR1, SYNE1, MXD4, ZNF436, RAI2, SPMIP10, TMIE, FMOD, DMRTC2, GPR21, BMPR1A, RRAGD, OSBPL11, GATD1, WNT5B, DKC1, GDPD2, ZWILCH, EIF2AK2, CMKLR1,
SUN5, LACTB2, PRKAG3, ANKRD45, MED16, FKBP15, SOBP, NARF, SEMA3F, MYSM1, CSPG4, RPH3AL, TEX56P, PARP2, SLC17A9, PPIF, MED30, CENPT, SPRY2, EED, HIPK1, CCDC157, WHR1, EPS8L1, CDC42SE1,
CDK5R1, ZNF226, TIA1, MRI1, HSD17B6, ECHDC1, STXBP4, KDM3A, VEGFA, CPT1B, ZNF239, NPL, TTC13, GAS7, WASF2, GNAT2, SYNGAP1, NCK1, HNRNPH3, SEC22A, XRCC1, IFFO2, RAC2, CTDSP2, CLNK,
RAB8B, DCTN5, CD44, ANGEL1, ZC3H12D, P2RX1, ZCCHC24, OR4K2, TIAM2, SLC15A1, FLOT1, PROM2, EVA1C, TCN2, NCF1, FNDC9, MLPH, EXD2, H2AJ, OR2AG1, SLC25A29, CDNF, PARP8, ALG8, CARD6,
PCDHGA9, MATR3, S1PR3, IKZF1, TRPV4, IL2RA, CASP6, RRS1, SLC30A2, RASSF10, VAMP7, KY, ARHGDIB, MST1R, GPD2, CCDC73, ZNF275, ZC3H10, KLHL42, ANKRD26, NFKBID, ARHGEF39, NUDT16L1, MAN2C1, GRIN2B,
RAPGEFL1, UGT1A1, NUP214, MALT1, CIDEA, ELP6, OR2T1, ARL5C, STXBP5, TMEM167B, ZMIZ1, AP4E1, CPPED1, TREM1, C11orf68, CLK4, NCAN, H2BC18, MON1B, NUDT2, SPMIP5, CBFA2T2, ATAT1, TMEM150A, TBC1D20,
ZNF205, SLC25A41, WDR13, TNRC6B, TNPO1, LILRA5, PLCG1, MORN4, PCDHGB4, MINDY2, PPAN, MICAL2, SIGLECL1, GHRL, GGA1, PTPN6, IGFBP5, SACK1A, IFNA4, MTARC2, KIRREL3, SCAI, SFRP5, FTH1, RPL21,
CGA, KDELR1, SUGP2, TMEM132A, SLC26A1, IRX6, CCL24, AMZ2, FZD7, SNAI2, IL36R, KIAA0825, PGGT1B, NXPH3, CELF3, MAFF, MED17, UNC5C, SLMAP, GZF1, CSN3, CAPN10, RBM8A, CIRBP, SYS1,
SIGLEC10, SLC27A1, VGLL2, TSGA10IP, DNAJB13, LARP7, CDC42EP3, RAP1B, IQGAP2, SPATA46, DLGAP5, ARNT, HNRNPU, DYNLRB2, FUBP1, FER1L5, CCDC60, MUC6, MYLIP, EPHX2, TRANK1, CDK7, WBP11, SRRM4, CPOX,
NUSAP1, EDNRB, C1QTNF4, CEMIP, MICOS13, CENPB, ZP1, ATF7IP, PRRT4, TBC1D10A, PLAU, DLL4, KIAA0040, RNF141, CBX4, MYCL, IL17RA, CDKN1B, NWD1, ANKK1
